Organism: Mus musculus
Source: miEAA, GO Annotations indirect mature

microRNAs (30):
- mmu-miR-669n
- mmu-miR-124-3p
- mmu-miR-15a-5p
- mmu-miR-706
- mmu-miR-1843a-5p
- mmu-miR-3057-5p
- mmu-miR-871-5p
- mmu-miR-878-3p
- mmu-miR-1896
- mmu-miR-453
- mmu-miR-193b-3p
- mmu-miR-3085-3p
- mmu-miR-7a-5p
- mmu-miR-3064-5p
- mmu-miR-7b-5p
- mmu-let-7b-5p
- mmu-miR-24-3p
- mmu-miR-1843b-5p
- mmu-miR-764-3p
- mmu-miR-129-1-3p
- mmu-miR-688
- mmu-miR-665-3p
- mmu-miR-3066-5p
- mmu-miR-193a-3p
- mmu-miR-546
- mmu-miR-434-3p
- mmu-miR-3470a
- mmu-miR-129-2-3p
- mmu-miR-5103
- mmu-miR-592-5p

microRNA set: glycoside catabolic process (GO:0016139)
